Set: TG(16:0/20:1(11Z)/18:1(11Z))
Species: Homo sapiens
Database: Harmonizome dataset HMDB Metabolites of Enzymes
Link: http://www.hmdb.ca/metabolites/HMDB44144
Set type: metabolite
Association: protein-metabolite associations by manual literature curation
Measurement: association by literature curation

Genes (34):
CPT1B, LIPG, CPT2, SLC27A1, DGAT1, MTTP, CETP, P4HB, CES1, CD36, APOA5, LIPE, APOE, LPL, PNPLA4, PLB1, APOC3, MOGAT2, LIPC, DGAT2, APOB, PNPLA3, APOA4, MGLL, PNLIP,
LIPA, MOGAT3, LIPF, PNLIPRP1, CEL, APOA1, PNLIPRP2, CPT1A, MOGAT1
